Organism: Homo sapiens
Source: Harmonizome dataset DISEASES Text-mining Gene-Disease Association Evidence Scores 2025
Set type: disease
Association: gene-disease associations from automated text-mining of biomedical literature
Measurement: association by text-mining

Genes (279):
CRP, GPT, ALB, F2, GPT2, CCK, CEACAM5, ATP12A, ATP4A, F3, SST, AFP, IL6, INS, ABCB4, KRT7, GCG, TNF, KRT20, CD4, NR1H4, CCKAR, ABCB11, TP53, ACE2,
CHGA, IL1B, KRT19, GLP1R, PDPN, SYP, MUC5AC, KIT, ACE, CD8A, IL10, KRAS, ABCG8, GAST, MUC6, CD34, CYP7A1, CDX2, MUC1, MME, DPP4, CXCL8, HP, UGT1A1, IFNG,
CP, CD68, MLN, SERPINA1, PNLIP, FGF19, ERBB2, NCAM1, GPBAR1, SSBP2, ABCG5, UGT1A10, UGT1A8, UGT1A6, UGT1A7, POMC, UGT1A4, MPO, CKB, CKM, CKMT1B, IL1A, MUC2, CKMT2, AKT1,
CD274, CSF3, EGFR, IL2, SCT, TGFB1, PIK3CA, SERPINC1, GIP, PTGS2, ALK, F7, LEP, TLR4, SSTR5, MTOR, CTNNB1, ZNF107, BRAF, ALPG, IL4, ALPI, PXDNL, PXDN, CD5,
ESR1, GPC3, ENO2, GABBR1, BCL2, VIP, IL17A, PIK3C2A, CYP3A4, CDH1, ALPP, NPPB, KNG1, PIK3CG, CDKN2A, SSTR2, ACTB, ALPL, REN, PRTN3, PIK3CB, PIK3CD, AVP, SPINK1, IL5,
JUN, SMAD4, SLC5A2, SSTR1, PDCD1, ATP8B1, GGT1, PDGFRA, JAK2, IGF1, ACR, DNAL1, ABCC2, APP-DT, CCL2, STAT3, MLH1, SEPSECS, PYY, MB, H2AC11, CTLA4, APOB, CD19, SLC10A2,
MUC5B, KRT18, ADIPOQ, SENP8, FGFR2, LPAR1, PRSS1, S100A8, IDH1, TAC1, GAPDH, BCL6, FABP2, THBD, ANO1, EGF, PGR, MUC4, PECAM1, H2AC16, ARID1A, SDC1, FGFR4, RET, MMP9,
CD79A, IFNB1, CFTR, SLC10A1, KRT8, PTH, FLT1, KDR, CCND1, GHRL, SI, MYC, TLR2, CD52, MGAM, BCHE, SERPING1, FUT4, SPTB, IL13, PLG, VIM, CCL28, SPN, EPO,
IFNA1, LINC02983, C3, CYP8B1, GGTLC3, CALB2, PPY, CYP2C19, PAX8, LTF, VWF, PTPRC, IL18, ACTA1, LCN2, NKX2-1, FCGBP, TNFRSF8, ERBB3, PPARG, FGF10, FOXP3, TG, SULT2A1, HTATIP2,
TTR, PPIG, CTSF, ZNF397, DAPK1, MSH2, CASP3, ELANE, IL7, FN1, FGF4, ADAMTS13, G6PD, HMGCR, ELF3, HAMP, ABCB1, FGF5, TNNI3, UGT2B7, NFKB1, PPARA, FGF7, IDH2, FHIT,
UBAC1, GLP2R, IFNA2, EPCAM, UGT2B11, FGF22, ABL1, CTSB, FGF6, FGF16, PCNA, NRAS, FIP1L1, GUSB, PDGFRB, UGT2A3, UGT2B28, FGF20, FGF9, FGF17, FGF18, CCKBR, HIF1A, FGF3, FBL,
UGT2B17, HMGB1, FGF8, APOA1

Set: Cholecystitis
A cholangitis that is an inflammation of the gallbladder. (Human Disease Ontology, DOID_1949)
